# TG(20:4(8Z,11Z,14Z,17Z)/18:3(6Z,9Z,12Z)/20:5(5Z,8Z,11Z,14Z,17Z))

Organism: Homo sapiens
Source: Harmonizome dataset HMDB Metabolites of Enzymes
Set type: metabolite
Association: protein-metabolite associations by manual literature curation
Measurement: association by literature curation

Genes (34):
- MGLL (monoglyceride lipase)
- MTTP (microsomal triglyceride transfer protein)
- P4HB (prolyl 4-hydroxylase subunit beta)
- CPT1A (carnitine palmitoyltransferase 1A)
- PNLIPRP1 (pancreatic lipase related protein 1)
- PLB1 (phospholipase B1)
- PNLIPRP2 (pancreatic lipase related protein 2 (gene/pseudogene))
- MOGAT2 (monoacylglycerol O-acyltransferase 2)
- APOC3 (apolipoprotein C3)
- CETP (cholesteryl ester transfer protein)
- SLC27A1 (solute carrier family 27 member 1)
- CPT2 (carnitine palmitoyltransferase 2)
- LIPE (lipase E, hormone sensitive type)
- APOA5 (apolipoprotein A5)
- MOGAT3 (monoacylglycerol O-acyltransferase 3)
- DGAT2 (diacylglycerol O-acyltransferase 2)
- DGAT1 (diacylglycerol O-acyltransferase 1)
- MOGAT1 (monoacylglycerol O-acyltransferase 1)
- LIPF (lipase F, gastric type)
- CEL (carboxyl ester lipase)
- LIPA (lipase A, lysosomal acid type)
- PNPLA4 (patatin like domain 4, phospholipase and triacylglycerol lipase)
- PNLIP (pancreatic lipase)
- APOE (apolipoprotein E)
- APOB (apolipoprotein B)
- CES1 (carboxylesterase 1)
- CPT1B (carnitine palmitoyltransferase 1B)
- LIPG (lipase G, endothelial type)
- LIPC (lipase C, hepatic type)
- APOA4 (apolipoprotein A4)
- PNPLA3 (patatin like domain 3, 1-acylglycerol-3-phosphate O-acyltransferase)
- LPL (lipoprotein lipase)
- APOA1 (apolipoprotein A1)
- CD36 (CD36 molecule (CD36 blood group))

Link: http://www.hmdb.ca/metabolites/HMDB55617
